GDP-D-glucose phosphorylase activity
Rattus norvegicus, Gene Ontology annotations

Catalysis of the reaction: GDP-alpha-D-glucose + phosphate = alpha-D-glucose-1-phosphate + GDP.

Identifier: GO:0080048
Synonyms: GDP:glucose-1-phosphate guanyltransferase activity; glucose-1-phosphate guanylyltransferase (GDP) activity
Parent terms: is a guanylyltransferase activity
Aspect: molecular function
Evidence codes: IBA biological aspect of ancestor; IEA electronic annotation; ISO sequence orthology

Genes annotated directly (1):
- Gdpgp1 (GDP-D-glucose phosphorylase 1): enables, IEA; IBA; ISO
